CATSPER1
Homo sapiens, Harmonizome dataset Pathway Commons Protein-Protein Interactions

cation channel, sperm associated 1. Calcium ions play a primary role in the regulation of sperm motility. This gene belongs to a family of putative cation channels that are specific to spermatozoa and localize to the flagellum. The protein family features a single repeat with six membrane-spanning segments and a predicted calcium-selective pore region. [provided by RefSeq, Jul 2008] (NCBI Entrez Gene Database, 117144)

Link: http://www.ncbi.nlm.nih.gov/gene/117144
Set type: interacting protein
Association: protein-protein associations from low-throughput or high-throughput protein-protein interaction data
Measurement: association by data aggregation

Genes (108):
- MYL1 (myosin light chain 1)
- ITGA1 (integrin subunit alpha 1)
- TPM3 (tropomyosin 3)
- PPFIA3 (PPFI scaffold protein A3)
- KRTAP4-12 (keratin associated protein 4-12)
- VCL (vinculin)
- NFATC1 (nuclear factor of activated T cells 1)
- TNNT2 (troponin T2, cardiac type)
- TNNC1 (troponin C1, slow skeletal and cardiac type)
- STXBP1 (syntaxin binding protein 1)
- TNNI3 (troponin I3, cardiac type)
- GRIN2B (glutamate ionotropic receptor NMDA type subunit 2B)
- MYL6B (myosin light chain 6B)
- EFEMP2 (EGF-like fibulin extracellular matrix protein 2)
- PPFIA4 (PPFI scaffold protein A4)
- CAMK2A (calcium/calmodulin dependent protein kinase II alpha)
- DMD (dystrophin)
- TNNI2 (troponin I2, fast skeletal type)
- RASGRP1 (RAS guanyl releasing protein 1)
- HNF4A (hepatocyte nuclear factor 4 alpha)
- ACTA2 (actin alpha 2, smooth muscle)
- TRIP6 (thyroid hormone receptor interactor 6)
- TNNI1 (troponin I1, slow skeletal type)
- RGS20 (regulator of G protein signaling 20)
- TLN1 (talin 1)
- NFATC3 (nuclear factor of activated T cells 3)
- UNC13B (unc-13 homolog B)
- CAMK2B (calcium/calmodulin dependent protein kinase II beta)
- ACTG2 (actin gamma 2, smooth muscle)
- MYH6 (myosin heavy chain 6)
- PPP3CA (protein phosphatase 3 catalytic subunit alpha)
- CACNA1I (calcium voltage-gated channel subunit alpha1 I)
- CPLX1 (complexin 1)
- DES (desmin)
- RIMS1 (regulating synaptic membrane exocytosis 1)
- NFATC2 (nuclear factor of activated T cells 2)
- TPM4 (tropomyosin 4)
- SNAP25 (synaptosome associated protein 25)
- GRIN2A (glutamate ionotropic receptor NMDA type subunit 2A)
- MYL6 (myosin light chain 6)
- TPM1 (tropomyosin 1)
- TNNT3 (troponin T3, fast skeletal type)
- PYGL (glycogen phosphorylase L)
- RAB3A (RAB3A, member RAS oncogene family)
- VIM (vimentin)
- PRKCB (protein kinase C beta)
- ACTN3 (actinin alpha 3)
- TTN (titin)
- NEB (nebulin)
- STX1A (syntaxin 1A)
- MYL2 (myosin light chain 2)
- PRKCZ (protein kinase C zeta)
- MYBPC3 (myosin binding protein C3)
- BEGAIN (brain enriched guanylate kinase associated)
- PPP3CB (protein phosphatase 3 catalytic subunit beta)
- SORBS3 (sorbin and SH3 domain containing 3)
- TSPOAP1 (TSPO associated protein 1)
- CAMK2G (calcium/calmodulin dependent protein kinase II gamma)
- RHO (rhodopsin)
- VAMP2 (vesicle associated membrane protein 2)
- MYL4 (myosin light chain 4)
- RASGRP4 (RAS guanyl releasing protein 4)
- ACTN2 (actinin alpha 2)
- CHIC2 (cysteine rich hydrophobic domain 2)
- PRKCD (protein kinase C delta)
- PPFIA1 (PPFI scaffold protein A1)
- MYH8 (myosin heavy chain 8)
- MYH11 (myosin heavy chain 11)
- GRIN2D (glutamate ionotropic receptor NMDA type subunit 2D)
- CALM1 (calmodulin 1)
- RASGRF1 (Ras protein specific guanine nucleotide releasing factor 1)
- PPFIA2 (PPFI scaffold protein A2)
- PLA2G4A (phospholipase A2 group IVA)
- MYBPC2 (myosin binding protein C2)
- AKAP9 (A-kinase anchoring protein 9)
- NEFL (neurofilament light chain)
- LMOD1 (leiomodin 1)
- SYT5 (synaptotagmin 5)
- DLG4 (discs large MAGUK scaffold protein 4)
- RASGRF2 (Ras protein specific guanine nucleotide releasing factor 2)
- GRIN1 (glutamate ionotropic receptor NMDA type subunit 1)
- SYT1 (synaptotagmin 1)
- MYL12B (myosin light chain 12B)
- TPM2 (tropomyosin 2)
- CAMK2D (calcium/calmodulin dependent protein kinase II delta)
- ITGB5 (integrin subunit beta 5)
- MYL9 (myosin light chain 9)
- SLC17A7 (solute carrier family 17 member 7)
- CNGB1 (cyclic nucleotide gated channel subunit beta 1)
- TMOD1 (tropomodulin 1)
- SORBS1 (sorbin and SH3 domain containing 1)
- PYGB (glycogen phosphorylase B)
- CNGA1 (cyclic nucleotide gated channel subunit alpha 1)
- MYBPC1 (myosin binding protein C1)
- PXN (paxillin)
- TNNC2 (troponin C2, fast skeletal type)
- PRKCA (protein kinase C alpha)
- PYGM (glycogen phosphorylase, muscle associated)
- RASGRP2 (RAS guanyl releasing protein 2)
- CALD1 (caldesmon 1)
- ADAMTSL4 (ADAMTS like 4)
- PPP3R1 (protein phosphatase 3 regulatory subunit B, alpha)
- MYL3 (myosin light chain 3)
- MDFI (MyoD family inhibitor)
- TNNT1 (troponin T1, slow skeletal type)
- TCAP (titin-cap)
- GRIN2C (glutamate ionotropic receptor NMDA type subunit 2C)
- MYH3 (myosin heavy chain 3)
